Bardet-Biedl syndrome 9
Caenorhabditis elegans, Alliance of Genome Resources disease annotations

A Bardet-Biedl syndrome that has material basis in homozygosity or compound heterozygosity for mutations in the PTHB1 gene on chromosome 7p14.

Identifier: DOID:0110131
Synonyms: BBS9; BBS9-related ciliopathy; BBS9-related condition
Parent terms: is a Bardet-Biedl syndrome
Evidence codes: IEA electronic annotation

Associated genes (1):
- bbs-9 (Protein pthb1 homolog): implicated via orthology, IEA based on BBS9 (Hsa)
